autoimmune thrombocytopenic purpura
Homo sapiens, Harmonizome dataset DISEASES Text-mining Gene-Disease Association Evidence Scores

A primary thrombocytopenia that involves relatively few platelets in blood as a result of autoantibodies. (Human Disease Ontology, DOID_8924)

Set type: disease
Association: gene-disease associations from automated text-mining of biomedical literature
Measurement: association by text-mining

Genes (131):
THPO, MPL, ITGA2B, ITGB3, PSMG3, ADAMTS13, POU2F3, CD4, CD79A, ITGA2, PIGG, FOXG1, NAAA, F8, PPBP, VWF, LSS, PSMG4, HPSE2, TNFSF13B, RHOD, CD40LG, FCGR2C, GATA3, IL18BP,
MYH9, CD19, TBX21, SELP, EPSTI1, RHD, ATP12A, ATP4A, F3, IFNA2, IFRD1, DDX42, GP1BB, PLAC8, POMP, TRIM37, INTS8, IGHV4-39, IL11, PIGM, SIGLEC7, PIGA, KEL, SYK, SERPINB6,
FCGR2A, DNMT3B, POMC, CD80, GP1BA, CD40, FASLG, HP, NCAM1, HPR, IFNA1, PROS1, GRB2, FOXP3, DEFA3, CBLIF, CT45A1, IL2, HGS, ALB, CD96, PF4, DNMT3A, TGFB1, HLA-A,
IL18, GP9, CD52, CTPS1, DNASE1L3, F2, IFI27, IL6, HLA-C, FCGR2B, IGLV9-49, SBF2, RHCE, CR1, GATA2, RAN, IL2RA, CD36, CCNC, CD86, MBD1, IL3, IGKV3-20, IFNG, GP6,
KAT8, BCAM, SLCO2B1, CD34, HOXB4, THBD, IL2RB, CD5, INSC, UST, CD72, SH3BP2, ALPG, ALPP, ALPL, IL1RN, IL4, CYS1, RNF112, LCK, BCO1, APOH, UBIAD1, AGO2, ADH5,
MT3, FKBP5, TNF, SLC3A2, SERPINC1, ISG20
